Organism: Homo sapiens
Source: Harmonizome dataset GO Biological Process Annotations 2025
Set type: biological process
Association: gene-biological process associations from curated gene annotations
Measurement: association by literature curation

Genes (45):
- CCNL1 (cyclin L1)
- PHLDB1 (pleckstrin homology like domain family B member 1)
- KLHL42 (kelch like family member 42)
- EFNA5 (ephrin A5)
- ROCK1 (Rho associated coiled-coil containing protein kinase 1)
- FAM107A (family with sequence similarity 107 member A)
- MAP10 (microtubule associated protein 10)
- SNCA (synuclein alpha)
- CDK2AP2 (cyclin dependent kinase 2 associated protein 2)
- ERBB2 (erb-b2 receptor tyrosine kinase 2)
- CDK11A (cyclin dependent kinase 11A)
- MAPT (microtubule associated protein tau)
- CDK11B (cyclin dependent kinase 11B)
- FNTA (farnesyltransferase, CAAX box, subunit alpha)
- HDAC6 (histone deacetylase 6)
- MAP6D1 (MAP6 domain containing 1)
- GSK3B (glycogen synthase kinase 3 beta)
- MEMO1 (mediator of cell motility 1)
- TRIM36 (tripartite motif containing 36)
- TPPP (tubulin polymerization promoting protein)
- PRKAA1 (protein kinase AMP-activated catalytic subunit alpha 1)
- IFT54 (intraflagellar transport 54)
- MARK2 (microtubule affinity regulating kinase 2)
- DIAPH1 (diaphanous related formin 1)
- BICD2 (BICD cargo adaptor 2)
- EPHA3 (EPH receptor A3)
- ATF5 (activating transcription factor 5)
- CYLD (CYLD lysine 63 deubiquitinase)
- CHURC1-FNTB (CHURC1-FNTB readthrough)
- MARK4 (microtubule affinity regulating kinase 4)
- AURKA (aurora kinase A)
- MACF1 (microtubule actin crosslinking factor 1)
- MPG (N-methylpurine DNA glycosylase)
- GSK3A (glycogen synthase kinase 3 alpha)
- CAMSAP3 (calmodulin regulated spectrin associated protein family member 3)
- IGBP1 (immunoglobulin binding protein 1)
- CCNL2 (cyclin L2)
- CLASP1 (cytoplasmic linker associated protein 1)
- PROC (protein C, inactivator of coagulation factors Va and VIIIa)
- PRKAA2 (protein kinase AMP-activated catalytic subunit alpha 2)
- TAOK1 (TAO kinase 1)
- PHLDB2 (pleckstrin homology like domain family B member 2)
- CLASP2 (cytoplasmic linker associated protein 2)
- BICD1 (BICD cargo adaptor 1)
- MAP6 (microtubule associated protein 6)

Set: regulation of microtubule-based process
Any process that modulates the frequency, rate or extent of any cellular process that depends upon or alters the microtubule cytoskeleton. (Gene Ontology, GO_0032886)
Link: http://amigo.geneontology.org/amigo/term/GO:0032886
